Amblyrhynchus cristatus: curated Gene Ontology annotations
Source: UniProt-GOA
Evidence codes: ISS sequence or structural similarity

carbohydrate metabolic process (biological process, GO:0005975)
- CS (Citrate synthase, mitochondrial): involved in, ISS

citrate synthase activity (molecular function, GO:0036440)
- CS: enables, ISS

identical protein binding (molecular function, GO:0042802)
- CS: enables, ISS

mitochondrial matrix (cellular component, GO:0005759)
- CS: located in, ISS
